Relations of Homo sapiens ANKLE1 in curated interaction databases, through Pathway Commons

ANKLE1 interacts with BANF1 (IntAct) [PMID 22399800]; TOP3B (BioGRID) [PMID 35748872].